Organism: Homo sapiens
Source: miEAA, miRBase Seed family mature

microRNAs (2):
- hsa-miR-145-5p
- hsa-miR-5195-3p

microRNA set: UCCAGUU
